GO term: regulation of translational initiation
Species: Danio rerio
Database: Gene Ontology annotations
Description: Any process that modulates the frequency, rate or extent of translational initiation.
Identifier: GO:0006446
Parent terms: is a regulation of translation
Regulates: regulates translational initiation
Child terms with annotated genes: regulation of translational initiation in response to stress (1); negative regulation of translational initiation (5); positive regulation of translational initiation (4); regulation of cytoplasmic translational initiation (2)
Aspect: biological process
Evidence codes: IBA biological aspect of ancestor; IEA electronic annotation; ISS sequence or structural similarity

Genes annotated directly (9):
- bzw1a (basic leucine zipper and W2 domains 1a): involved in, ISS; IEA
- bzw1b (basic leucine zipper and W2 domains 1b): involved in, ISS; IEA
- bzw2 (basic leucine zipper and W2 domains 2): involved in, ISS; IEA
- eif2ak1 (eukaryotic translation initiation factor 2 alpha kinase 1): involved in, IEA
- eif3k (eukaryotic translation initiation factor 3, subunit K): involved in, IEA
- eif4g2b (eukaryotic translation initiation factor 4, gamma 2b): involved in, IEA
- impact (impact RWD domain protein): involved in, IBA
- mif4gda (MIF4G domain containing a): involved in, IBA
- mif4gdb (MIF4G domain containing b): involved in, IBA

Further genes annotated to more specific terms (9):
- gigyf1a (GRB10 interacting GYF protein 1a)
- eif4ebp3l (eukaryotic translation initiation factor 4E binding protein 3, like)
- mettl3 (methyltransferase like 3)
- ybx1 (Y box binding protein 1)
- gigyf2 (GRB10 interacting GYF protein 2)
- dhx29 (DExH-box helicase 29)
- dazl (deleted in azoospermia like)
- zgc:103482 (zgc:103482)
- ago2 (argonaute RISC catalytic component 2)
